Organism: Homo sapiens
Source: miEAA, NPInter mature

microRNAs (91):
- hsa-miR-4770
- hsa-miR-196b-3p
- hsa-miR-518f-3p
- hsa-miR-518c-3p
- hsa-miR-519d-3p
- hsa-miR-181a-2-3p
- hsa-miR-1-3p
- hsa-miR-548g-3p
- hsa-miR-3118
- hsa-miR-3164
- hsa-miR-143-3p
- hsa-miR-493-3p
- hsa-miR-1283
- hsa-miR-4295
- hsa-miR-134-5p
- hsa-miR-33a-3p
- hsa-miR-764
- hsa-miR-6088
- hsa-miR-193b-3p
- hsa-miR-4307
- hsa-miR-548t-5p
- hsa-miR-600
- hsa-miR-212-5p
- hsa-miR-1207-3p
- hsa-miR-20b-3p
- hsa-miR-125b-2-3p
- hsa-miR-150-3p
- hsa-miR-301b-3p
- hsa-miR-96-3p
- hsa-miR-940
- hsa-miR-9-3p
- hsa-miR-216a-3p
- hsa-miR-20a-3p
- hsa-miR-548x-3p
- hsa-miR-622
- hsa-miR-3156-5p
- hsa-miR-33b-3p
- hsa-miR-520h
- hsa-miR-301a-3p
- hsa-miR-433-3p
- hsa-miR-552-3p
- hsa-miR-516a-3p
- hsa-miR-93-3p
- hsa-miR-513b-5p
- hsa-miR-302b-3p
- hsa-miR-548a-3p
- hsa-miR-573
- hsa-miR-518a-3p
- hsa-miR-125a-3p
- hsa-miR-888-3p
- hsa-miR-516b-3p
- hsa-miR-152-3p
- hsa-miR-548c-3p
- hsa-miR-3121-3p
- hsa-miR-2113
- hsa-miR-130b-3p
- hsa-miR-548e-3p
- hsa-miR-1264
- hsa-miR-518d-3p
- hsa-miR-524-3p
- hsa-miR-657
- hsa-miR-106b-3p
- hsa-miR-3666
- hsa-miR-17-3p
- hsa-miR-328-3p
- hsa-miR-520d-3p
- hsa-miR-106a-3p
- hsa-miR-206
- hsa-miR-199a-5p
- hsa-miR-302d-3p
- hsa-miR-3123
- hsa-miR-2115-3p
- hsa-miR-3065-3p
- hsa-miR-1299
- hsa-miR-454-3p
- hsa-miR-607
- hsa-miR-142-3p
- hsa-miR-199b-5p
- hsa-miR-217-5p
- hsa-miR-518b
- hsa-miR-509-3p
- hsa-miR-130a-3p
- hsa-miR-4252
- hsa-miR-520g-3p
- hsa-miR-490-3p
- hsa-miR-616-3p
- hsa-miR-769-3p
- hsa-miR-4264
- hsa-miR-509-3-5p
- hsa-miR-548f-3p
- hsa-miR-526b-3p

microRNA set: MBTPS1
